Disease: hereditary spastic paraplegia 47
Species: Homo sapiens
Database: Alliance of Genome Resources disease annotations
Description: A hereditary spastic paraplegia that has material basis in mutation in the AP4B1 gene on chromosome 1p13.
Identifier: DOID:0110799
Synonyms: AP4-RELATED INTELLECTUAL DISABILITY AND SPASTIC PARAPLEGIA; autosomal recessive spastic paraplegia 47; CPSQ5; spastic quadriplegic cerebral palsy 5; SPG47
Parent terms: is a autosomal recessive disease; is a spastic quadriplegic cerebral palsy; is a hereditary spastic paraplegia
Evidence codes: IAGP association of genotype and phenotype; IEA electronic annotation

Associated genes (1):
- AP4B1 (adaptor related protein complex 4 subunit beta 1): implicated via orthology, IEA based on ap4b1 (Dre) | implicated, IAGP
